Lung non-small lung cancer BTO:0002553 P005586-I
Homo sapiens, Enrichr library ProteomicsDB 2020

Set type: proteins with high abundance in a cell line or tissue by mass spectrometry
Resource: https://www.proteomicsdb.org/

Genes (281):
VCAN, MSRB3, LYZ, CA2, IGLL5, APOC3, APOB, VASN, IGHA2, IGHV3-20, EML1, BPI, SIK2, AHDC1, AMBP, ITGA1, LMCD1, SYNPO2, CTSH, FER1L4, PSAP, MANSC1, HPGD, ALOX5AP, JCHAIN,
NAAA, NAPSA, RNF123, HBB, AZGP1, GAA, SORBS2, PCOLCE, COL18A1, CSRP1, COL4A1, IGKC, TAGLN, SLC4A1, C1R, ORM1, TPCN1, MYH11, UGT8, CES1, SIRPA, STARD13, CNN1, SCPEP1, REST,
NEBL, SORBS1, BPGM, COL1A1, CDH13, ARHGAP31, DPP7, FBLN2, TGFBI, DPYSL5, SCEL, ITGB2, SERPINA1, TNRC6C, C1orf116, HPX, COPZ2, LMTK2, CTSB, BRCA2, MB, FHL1, TNRC18, SERPIND1, CA1,
PHF12, SERPINA7, TRERF1, IGLV3-1, FCGRT, PGM5, SUSD2, DDAH2, BTD, FN1, HBA2, CYBB, FGG, CYB5A, CLIC2, STAB1, NDEL1, LCN2, CYBRD1, ITIH2, IGLV4-3, BLVRB, SERPINA3, COG7, CBFA2T2,
LARP6, MUC1, ARG1, SERPINF2, ENG, A2M, CASZ1, GPNMB, ANK1, SNX14, GC, HRG, FBXO11, LAMA4, A1BG, ADAT1, TNS1, CD81, CTSD, HSPB6, C3, KDM6A, COL12A1, LIPA, CAPG,
APOA1, RRAS, FAAP100, COBLL1, SULT1A1, ATRN, COL14A1, AGRN, BARD1, IGHG1, PLXDC2, LRTM3, IFITM3, ITIH3, PDSS1, ZBTB2, C9, C5, LTF, APOH, FBP2, DOCK4, SREBF2, NPC2, CLIC3,
LPP, TBX3, BNIP2, GSTT1, TMT1A, RNASE2, CPVL, ENOSF1, FBN1, CDT1, COL6A2, TNC, CFH, ITIH1, KCTD12, SOD3, YIPF3, POLI, HP, IGHG4, ALDH2, CLEC3B, S100A12, GTF2IRD1, CSPP1,
GRN, RGL2, LYST, HNMT, FGB, VTN, CRIP2, HBD, MRC2, PLCD1, COL6A3, PLG, CYP1B1, SORBS3, APOC2, EVI5, S100A8, ASAH1, ARMC5, ITGB8, GCHFR, IGHM, AFM, CD163, BCAM,
MMP9, ITGAM, ANK2, ABCA3, IGKV1-6, ITGAX, EPC1, ARHGAP39, HAGH, CAT, PRDX2, FABP3, EFEMP1, PDLIM3, ELANE, IGHA1, SELENBP1, VNN2, CAMP, CEACAM1, S100A9, LATS1, PHF21A, SAPCD2, ITIH4,
PTGIS, ECM1, TTR, F9, APOE, LTA4H, FBLN1, CYP27A1, RETN, TPP1, HGFAC, HSD17B11, EHD2, C4BPA, COL6A1, AZU1, BCOR, APOD, PLTP, FCHO2, IGHG3, HSPG2, CFB, TF, S100A4,
TTC21B, SERPINF1, PLXNA2, PLA2G15, KNG1, VAT1, CASP10, FBP1, CLU, MAOA, PLBD1, F2, ACE, LUM, P2RX4, POSTN, ALB, TPPP3, IL18, QSOX1, SENP6, USP40, CTSL, PNPLA8, CEACAM8,
CNRIP1, SERPINC1, TYMP, TPPP, RAC2, CP
